Influenza human
Homo sapiens, miEAA, MNDR precursor

microRNAs (27):
hsa-let-7g, hsa-mir-635, hsa-mir-641, hsa-let-7i, hsa-mir-29c, hsa-mir-662, hsa-mir-1180, hsa-let-7c, hsa-mir-511, hsa-mir-1247, hsa-mir-769, hsa-mir-582, hsa-mir-29a, hsa-mir-611, hsa-mir-654, hsa-mir-600, hsa-mir-619, hsa-let-7d, hsa-let-7b, hsa-mir-627, hsa-mir-545, hsa-mir-1287, hsa-mir-935, hsa-mir-146a, hsa-let-7e,
hsa-mir-589, hsa-mir-1236
